PNP
Homo sapiens, Harmonizome dataset Pathway Commons Protein-Protein Interactions

purine nucleoside phosphorylase. This gene encodes an enzyme which reversibly catalyzes the phosphorolysis of purine nucleosides. The enzyme is trimeric, containing three identical subunits. Mutations which result in nucleoside phosphorylase deficiency result in defective T-cell (cell-mediated) immunity but can also affect B-cell immunity and antibody responses. Neurologic disorders may also be apparent in patients with immune defects. A known polymorphism at aa position 51 that does not affect enzyme activity has been described. A pseudogene has been identified on chromosome 2. [provided by RefSeq, Jul 2008] (NCBI Entrez Gene Database, 4860)

Link: http://www.ncbi.nlm.nih.gov/gene/4860
Set type: interacting protein
Association: protein-protein associations from low-throughput or high-throughput protein-protein interaction data
Measurement: association by data aggregation

Genes (607):
AARS1 ABCE1 ACAT1 ACO2 ACP1 ACSM3 ACTC1 ACTN4 ACTR2 ACTR3 ADAMTSL4 AFDN AGFG1 AIMP2 AK2 AKR7A2 ALDH18A1 ALDOA ALYREF ANKHD1 ANKRD17 ANP32B ANXA1 ANXA2 AP2A1
AP2B1 AP2M1 AP2S1 APLP1 APOE APRT ARCN1 ARF5 ARL2 ARPC3 ARPC4 ASNS ATAD3A ATP5F1A ATP5F1B ATP5F1C ATP5ME ATP5PO ATXN2L BLVRB BOLA2 BUB3 BYSL CACYBP CAD
CAPN1 CAPNS1 CAPRIN1 CAPZA1 CAPZB CBL CBX3 CCAR1 CCDC90B CCT2 CCT3 CCT4 CCT5 CCT6A CCT7 CCT8 CD2AP CDK1 CDK2 CFL1 CHCHD3 CHD4 CHMP2A CHMP4B CIRBP
CLIC1 CLTA CLTC CNBP CNOT1 COASY COPA CORO1C CPSF7 CSE1L CSNK1A1 CSNK2B CTSD CTSH CYCS DARS1 DAZAP1 DBN1 DDOST DDX1 DDX17 DDX18 DDX21 DDX39B DDX3X
DDX42 DDX5 DDX6 DECR1 DHX15 DHX16 DHX30 DIAPH1 DIMT1 DNAJB11 DNAJC7 DNM2 DNMT1 DRG1 DYNC1H1 EBNA1BP2 EDC4 EEF1B2 EEF1D EEF1E1 EEF2 EFTUD2 EIF2S1 EIF3A EIF3B
EIF3C EIF3D EIF3E EIF3I EIF3K EIF3L EIF4A1 EIF4A3 EIF4E EIF4G1 EIF4G2 EIF4H ELAVL1 EMD ENO1 ENO2 EPB41 EPN1 EPRS1 EPS15 EPS15L1 ERLIN1 ESD ESYT1 ETF1
FARSB FASN FBL FERMT3 FKBP4 FLNA FLNB FLNC FLOT1 FSCN1 FUBP1 FUBP3 FUS G3BP1 GALK1 GANAB GAPDH GART GLO1 GLRX3 GMPS GNAI3 GNB1L GOLGA7 GP1BB
GRB2 GSTK1 GSTP1 GTF2B H1-4 H1-5 H2BC13 H3-4 H4C6 HBA2 HBE1 HBG1 HBG2 HBZ HEATR1 HECW2 HIP1 HIP1R HK2 HLA-B HMGA1 HMGB1 HMGB2 HNRNPA0 HNRNPA1
HNRNPA2B1 HNRNPA3 HNRNPAB HNRNPC HNRNPD HNRNPDL HNRNPF HNRNPH1 HNRNPH3 HNRNPK HNRNPL HNRNPM HNRNPR HNRNPU HP1BP3 HSD17B10 HSP90AA1 HSP90AB1 HSPA1B HSPA5 HSPA8 HSPA9 HSPB1 HSPD1 HSPE1
IARS1 IGF2BP1 IGF2BP2 IGF2R IGHG1 IKBKE ILF2 ILF3 IMMT INPPL1 IPO5 IPO7 IQGAP1 IST1 ITGA4 ITGA5 ITGB1 ITSN2 KHSRP KIDINS220 KIF2C KPNA2 KPNB1 KRT1 KRT10
KRT16 KRT18 KRT19 KRT2 KRT6A KRT8 KRT9 LARP1 LARS1 LDHA LDHB LGALS1 LMNA LMNB1 LONP1 LRIF1 LRPPRC LRRC59 LSM3 LYPLA1 LYPLA2 MACF1 MACROD1 MACROH2A1 MAP4
MAPRE1 MARS1 MATR3 MBNL1 MCC MCM2 MCM3 MCM4 MCM5 MCM6 MCM7 MDH2 MDN1 MEMO1 MIF MRPL19 MRPL43 MRPS23 MRTO4 MSN MTAP MTHFD1 MTREX MYBBP1A MYH10
MYH9 MYL4 MYL6 MYO18A NAA15 NAA38 NACA NADK2 NAPA NAT10 NCALD NDUFA2 NDUFS1 NDUFS3 NDUFV1 NONO NPM1 NQO1 NSUN2 NTPCR NUCLEOLIN NUDC NUDT21 NUP155 NUP188
NUP205 NUP210 NUP214 NUP93 PABPC1 PABPC4 PAFAH1B3 PAICS PARP1 PCBP1 PCBP2 PCM1 PCMT1 PDCD10 PDCD6 PDCD6IP PDHA1 PES1 PFDN2 PFKL PFKP PFN1 PGAM5 PHB1 PHB2
PHF5A PI4KA PICALM PIK3R2 PIN1 PKM PLEC PMVK PPA1 PPIA PPID PPIH PPIL1 PPME1 PPP1CA PPP1CB PPP2R1A PPT1 PRDX1 PRDX2 PRDX3 PRDX6 PRKDC PRMT5 PRPF3
PRRC2C PSAT1 PSMA1 PSMA3 PSMA4 PSMA5 PSMA6 PSMA7 PSMB1 PSMB2 PSMB6 PSMC5 PSMC6 PSMD11 PSMD12 PSMD13 PSMD2 PSMD3 PSMD5 PSMD9 PSME3 PTBP1 PTGES3 PTPN11 PTPN23
PUM1 PYCR1 QARS QKI RAB10 RAB1A RAB35 RAB5C RAC1 RAC2 RACK1 RALY RAN RANBP1 RAP1B RAP2B RARS1 RAVER1 RBM14 RBM3 RBM4 RBM48 RBMX RCC1 RCC2
RFC4 RIF1 RPA1 RPL10 RPL10A RPL11 RPL12 RPL13 RPL13A RPL14 RPL15 RPL17 RPL18 RPL18A RPL19 RPL21 RPL22 RPL23 RPL23A RPL26 RPL27A RPL28 RPL3 RPL30 RPL31
RPL35 RPL36 RPL38 RPL4 RPL5 RPL6 RPL7 RPL7A RPL8 RPLP0 RPN1 RPS10 RPS11 RPS13 RPS14 RPS15A RPS16 RPS18 RPS19 RPS2 RPS20 RPS21 RPS23 RPS24 RPS25
RPS27 RPS28 RPS3 RPS3A RPS4X RPS5 RPS6 RPS7 RPS8 RPS9 RPSA RSL1D1 RUVBL2 S100A7 S100A8 SAR1B SARS1 SART3 SBDS SCAP SCRIB SDCBP SDHA SDHB SEC24C
SEC31A SEC61B SEPTIN7 SF1 SF3B3 SFPQ SIRT7 SLC25A5 SLC2A1 SLIRP SMARCA5 SMCHD1 SND1 SNRNP200 SNRNP70 SNRPA1 SNRPD1 SNRPD2 SNRPD3 SNRPF SNU13 SNX3 SRI SRM SRP14
SRP9 SRSF1 SRSF6 SRSF9 SSRP1 STAT5B STIP1 STMN1 STOM STON2 SUMO2 SYK SYNCRIP TAGLN2 TARDBP TARS1 TBC1D15 TCERG1 TCP1 TFAM TFB2M TFRC TIA1 TIAL1 TLN1
TMEM177 TMPO TNPO1 TOMM34 TOP1 TOP2A TP53 TPR TRAP1 TRIM28 TTC9C TTLL12 TUBB TUBB4B TUBB6 TUFM TXN TYMS U2AF2 UBAP2L UBC UBD UBE2M UBE2NL UBL5
UBR4 UCHL5 UCK2 UPF1 UTP18 VAMP8 VAPA VARS1 VASP VCAM1 VCL VCP VDAC1 VDAC2 VIM VPS35 VTA1 WDR36 XPO1 XPO5 XRCC5 XRCC6 YARS1 YBX1 YES1
YTHDF2 YWHAB YWHAE YWHAG YWHAZ ZHX1 ZYX
